Organism: Homo sapiens
Source: Enrichr library PhenGenI Association 2021
Set type: genes mapped to variants associated with a trait
Resource: https://www.ncbi.nlm.nih.gov/gap/phegeni

Genes (26):
- AGPAT3 (1-acylglycerol-3-phosphate O-acyltransferase 3)
- ATP6V1G1P7 (ATPase H+ transporting V1 subunit G1 pseudogene 7)
- BEST1 (bestrophin 1)
- BTF3P2 (BTF3 pseudogene 2)
- DAGLA (diacylglycerol lipase alpha)
- EIF4A1P12 (eukaryotic translation initiation factor 4A1 pseudogene 12)
- ELOVL2 (ELOVL fatty acid elongase 2)
- ELOVL2-AS1 (ELOVL2 antisense RNA 1)
- FADS1 (fatty acid desaturase 1)
- FADS2 (fatty acid desaturase 2)
- FADS3 (fatty acid desaturase 3)
- FEN1 (flap structure-specific endonuclease 1)
- FTH1 (ferritin heavy chain 1)
- GCKR (glucokinase regulator)
- INCENP (inner centromere protein)
- LOC101928191 (uncharacterized LOC101928191)
- MIR6746 (microRNA 6746)
- MYRF (myelin regulatory factor)
- MYRF-AS1 (MYRF antisense RNA 1)
- RAB3IL1 (RAB3A interacting protein like 1)
- RPS2P37 (ribosomal protein S2 pseudogene 37)
- SLC10A2 (solute carrier family 10 member 2)
- STIM2 (stromal interaction molecule 2)
- SYCP2L (synaptonemal complex protein 2 like)
- TMEM258 (transmembrane protein 258)
- TNXB (tenascin XB)

Gene list: Docosapentaenoic Acid
